GO term: eukaryotic translation elongation factor 1 complex
Species: Schizosaccharomyces pombe
Database: Gene Ontology annotations
Description: A multisubunit nucleotide exchange complex that binds GTP and aminoacyl-tRNAs, and catalyzes their codon-dependent placement at the A-site of the ribosome. In humans, the complex is composed of four subunits, alpha, beta, delta and gamma.
Identifier: GO:0005853
Parent terms: is a protein-containing complex; part of cytoplasm
Aspect: cellular component
Evidence codes: IEA electronic annotation; ISO sequence orthology

Genes annotated directly (4):
- tef101 (translation elongation factor EF-1 alpha Ef1a-a): part of, ISO
- tef102 (translation elongation factor EF-1 alpha Ef1a-b): part of, ISO
- tef103 (translation elongation factor EF-1 alpha Ef1a-c): part of, ISO
- tef5 (translation elongation factor 1 subunit beta): part of, IEA; ISO
